# pyrimidine deoxyribonucleotide biosynthetic process

Organism: Homo sapiens
Source: Gene Ontology annotations
Aspect: biological process
Evidence codes: IEA electronic annotation

The chemical reactions and pathways resulting in the formation of a pyrimidine deoxyribonucleotide, a compound consisting of nucleoside (a pyrimidine base linked to a deoxyribose sugar) esterified with a phosphate group at either the 3' or 5'-hydroxyl group of the sugar.

Genes annotated directly (1):
- DUT (deoxyuridine triphosphatase): involved in, IEA

Further genes annotated to more specific terms (11):
TYMS, Q6ZN92, TK1, RRM1, CMPK2, DTYMK, RRM2, CDADC1, DCTD, NME3, SHMT1

Identifier: GO:0009221
Synonyms: pyrimidine deoxyribonucleotide anabolism; pyrimidine deoxyribonucleotide biosynthesis; pyrimidine deoxyribonucleotide formation; pyrimidine deoxyribonucleotide synthesis
Parent terms: is a pyrimidine nucleotide biosynthetic process; is a pyrimidine deoxyribonucleotide metabolic process; is a 2'-deoxyribonucleotide biosynthetic process
Child terms with annotated genes: dUMP biosynthetic process (3); dUDP biosynthetic process (2); dUTP biosynthetic process (1); dTMP biosynthetic process (7); dTDP biosynthetic process (2); dTTP biosynthetic process (4); pyrimidine deoxyribonucleotide salvage (1)
